Testicular Neoplasms
Homo sapiens, Comparative Toxicogenomics Database

Identifier: MESH:D013736

Marker or mechanism genes (7):
- ERCC4 (ERCC excision repair 4, endonuclease catalytic subunit): PMID 19956886
- FGF9 (fibroblast growth factor 9): PMID 33172093
- BAP1 (BRCA1 associated deubiquitinase 1): PMID 25231345
- ERCC1 (ERCC excision repair 1, endonuclease non-catalytic subunit): PMID 19956886
- ATF7IP (activating transcription factor 7 interacting protein): PMID 20543847
- DMRT1 (doublesex and mab-3 related transcription factor 1): PMID 20543847
- KITLG (KIT ligand): PMID 19483681, 19483682
